Compound: PMID30124346-Compound-34TABLE4
Species: Homo sapiens
Database: DGIdb

Targets (5):
- DRD2 (dopamine receptor D2): TTD
- HTR2A (5-hydroxytryptamine receptor 2A): TTD
- HTR6 (5-hydroxytryptamine receptor 6): TTD
- HTR7 (5-hydroxytryptamine receptor 7): TTD
- HTR1A (5-hydroxytryptamine receptor 1A): TTD
